PMC7944918 F8
Homo sapiens, Enrichr library PFOCR Pathways 2023

Study: PMC7944918
Set type: genes read from a pathway figure of a published paper
Resource: https://pfocr.wikipathways.org/

Genes (19):
- RAC1 (Rac family small GTPase 1)
- CD6 (CD6 molecule)
- CD14 (CD14 molecule)
- NEB (nebulin)
- TIRAP (TIR domain containing adaptor protein)
- LBP (lipopolysaccharide binding protein)
- TLR6 (toll like receptor 6)
- TLR9 (toll like receptor 9)
- TLR4 (toll like receptor 4)
- TRAF6 (TNF receptor associated factor 6)
- TRAF3 (TNF receptor associated factor 3)
- TOLLIP (toll interacting protein)
- CD40 (CD40 molecule)
- IL6 (interleukin 6)
- FADD (Fas associated via death domain)
- MAK (male germ cell associated kinase)
- TAB2 (TGF-beta activated kinase 1 (MAP3K7) binding protein 2)
- TLR2 (toll like receptor 2)
- CTSK (cathepsin K)
